stomach glandular region muscularis mucosa
Mus musculus, Alliance of Genome Resources curated wild-type expression

Identifier: EMAPA:27179
Parent terms: part of stomach glandular region mucosa
Aspect: anatomical structure

Genes expressed here (2):
- Acta2 (actin alpha 2, smooth muscle, aorta): (TS24, immunohistochemistry) PMID:24839873
- Serpinh1 (serine (or cysteine) peptidase inhibitor, clade H, member 1): (TS25, immunohistochemistry) PMID:9880238
